# Gallbladder Neoplasms

Organism: Homo sapiens
Source: Rat Genome Database disease ontology annotations
Evidence codes: EXP inferred from experiment; IAGP association of genotype and phenotype; IDA direct assay; IEP expression pattern; IMP mutant phenotype; ISO sequence orthology

Tumors or cancer of the gallbladder.

Genes annotated directly (38):
- OGG1 (8-oxoguanine DNA glycosylase): susceptibility, IAGP PMID:19266243; IAGP PMID:20564624
- ERBB4 (erb-b2 receptor tyrosine kinase 4): EXP from CTD PMID:24997986
- KRAS (KRas proto-oncogene, GTPase): EXP from CTD PMID:24997986
- TGFB1 (transforming growth factor beta 1): susceptibility, IAGP PMID:18571008
- MUC1 (mucin 1, cell surface associated): severity, IEP PMID:10398137
- TP53 (tumor protein p53): EXP from CTD PMID:24185509
- PTGS2 (prostaglandin-endoperoxide synthase 2): IEP PMID:19606394; ISO PMID:17575102 | susceptibility, IAGP PMID:19455278
- ERBB3 (erb-b2 receptor tyrosine kinase 3): EXP from CTD PMID:24997986; IAGP PMID:24997986
- MUC4 (mucin 4, cell surface associated): IEP PMID:18397823
- NOS2 (nitric oxide synthase 2): IEP PMID:14704000; IEP PMID:14991947
- MUC5AC (mucin 5AC, oligomeric mucus/gel-forming): IEP PMID:15260848
- NAT2 (N-acetyltransferase 2): susceptibility, IAGP PMID:20972438
- UCHL1 (ubiquitin C-terminal hydrolase L1): EXP from CTD PMID:16965602
- MET (MET proto-oncogene, receptor tyrosine kinase): severity, IEP PMID:19956499
- RUNX3 (RUNX family transcription factor 3): IDA PMID:15471559
- IL4R (interleukin 4 receptor): IEP PMID:18798553
- NCAM1 (neural cell adhesion molecule 1): disease progression, IEP PMID:15100237
- KEAP1 (kelch like ECH associated protein 1): EXP from CTD PMID:18692501
- MUC16 (mucin 16, cell surface associated): IEP PMID:17542293
- ERCC2 (ERCC excision repair 2, TFIIH core complex helicase subunit): IAGP PMID:21283657
- FSCN1 (fascin actin-bundling protein 1): severity, IEP PMID:19259612
- IL1B (interleukin 1 beta): susceptibility, IAGP PMID:18940468
- CCAT1 (colon cancer associated transcript 1): EXP from CTD PMID:26752646
- MUC6 (mucin 6, oligomeric mucus/gel-forming (gene/pseudogene)): IEP PMID:15260848
- EGFR (epidermal growth factor receptor): EXP from CTD PMID:24997986
- APC (APC regulator of Wnt signaling pathway): IDA PMID:15447999
- CCKAR (cholecystokinin A receptor): EXP from CTD PMID:25025063
- ERBB2 (erb-b2 receptor tyrosine kinase 2): EXP from CTD PMID:24997986
- MUC2 (mucin 2, oligomeric mucus/gel-forming): IEP PMID:15260848
- FASLG (Fas ligand): disease progression, IEP PMID:15968727
- FGF2 (fibroblast growth factor 2): IEP PMID:11478488
- GSTP1 (glutathione S-transferase pi 1): susceptibility, IAGP PMID:16760134
- BCL2 (BCL2 apoptosis regulator): EXP from CTD PMID:16904648
- HGF (hepatocyte growth factor): IMP PMID:15118756
- THBS1 (thrombospondin 1): disease progression, IEP PMID:10427124
- MGMT (O-6-methylguanine-DNA methyltransferase): disease progression, IEP PMID:18158568 | resistance, IAGP PMID:18708406
- MMP2 (matrix metallopeptidase 2): disease progression, IEP PMID:18665467
- NR1H2 (nuclear receptor subfamily 1 group H member 2): ISO PMID:20679224

Further genes annotated to more specific terms (42):
- CALR (calreticulin)
- ACE (angiotensin I converting enzyme)
- CCR5 (C-C motif chemokine receptor 5)
- UBR5 (ubiquitin protein ligase E3 component n-recognin 5)
- DPYD (dihydropyrimidine dehydrogenase)
- XRCC1 (X-ray repair cross complementing 1)
- IFITM1 (interferon induced transmembrane protein 1)
- CLPTM1L (CLPTM1 like)
- SMAD4 (SMAD family member 4)
- TYMP (thymidine phosphorylase)
- ANTXR1 (ANTXR cell adhesion molecule 1)
- RICTOR (RPTOR independent companion of MTOR complex 2)
- GPX3 (glutathione peroxidase 3)
- ACTR3 (actin related protein 3)
- MTUS1 (microtubule associated scaffold protein 1)
- EGF (epidermal growth factor)
- JUNB (JunB proto-oncogene, AP-1 transcription factor subunit)
- CDK1 (cyclin dependent kinase 1)
- BIRC3 (baculoviral IAP repeat containing 3)
- PIK3CA (phosphatidylinositol-4,5-bisphosphate 3-kinase catalytic subunit alpha)
- DDR2 (discoidin domain receptor tyrosine kinase 2)
- RAC1 (Rac family small GTPase 1)
- CFL1 (cofilin 1)
- IL10 (interleukin 10)
- APOE (apolipoprotein E)
- BRAF (B-Raf proto-oncogene, serine/threonine kinase)
- CYP1A1 (cytochrome P450 family 1 subfamily A member 1)
- CYP17A1 (cytochrome P450 family 17 subfamily A member 1)
- TJP1 (tight junction protein 1)
- CTNNB1 (catenin beta 1)
- MIR155 (microRNA 155)
- RBP4 (retinol binding protein 4)
- APOB (apolipoprotein B)
- AXIN2 (axin 2)
- GSTM1 (glutathione S-transferase mu 1)
- BUB1B (BUB1 mitotic checkpoint serine/threonine kinase B)
- TGFA (transforming growth factor alpha)
- LRP1B (LDL receptor related protein 1B)
- PTCH1 (patched 1)
- GLI1 (GLI family zinc finger 1)
- TERT (telomerase reverse transcriptase)
- ABO (ABO, alpha 1-3-N-acetylgalactosaminyltransferase and alpha 1-3-galactosyltransferase)

Identifier: DOID:9000011
Synonyms: gallbladder neoplasm; tumor of the gallbladder
Parent terms: is a gallbladder disease; is a Gastrointestinal Neoplasms
Child terms with annotated genes: gallbladder cancer (46)
